# linear nevus sebaceous syndrome

Organism: Homo sapiens
Source: Alliance of Genome Resources disease annotations
Evidence codes: IAGP association of genotype and phenotype

A syndrome characterized by sebaceous nevi typically on the face and associated with variable ipsilateral abnormalities of the central nervous system, ocular anomalies, and skeletal defects that has material basis in somatic mosaic mutations in the NRAS, HRAS, or KRAS genes on chromosomes 1p13.2, 11p15.5, or 12p12.1, respectively.

Associated genes (3):
- KRAS (KRas proto-oncogene, GTPase): implicated, IAGP
- HRAS (HRas proto-oncogene, GTPase): implicated, IAGP PMID:22683711; IAGP
- NRAS (NRAS proto-oncogene, GTPase): implicated, IAGP

Identifier: DOID:0111530
Synonyms: epidermal nevus syndrome; Feuerstein Mims syndrome; inflammatory linear verrucose epidermal nevus; inflammatory linear verrucous epidermal naevus; Jadassohn nevus phakomatosis; Jadassohn Nevus Sebaceus
Parent terms: is a Neurocutaneous Syndromes; is a Nevus; is a Multiple Abnormalities
